Gene list: Inosine triphosphate
Species: Homo sapiens
Database: Harmonizome dataset HMDB Metabolites of Enzymes
Link: http://www.hmdb.ca/metabolites/HMDB00189
Set type: metabolite
Association: protein-metabolite associations by manual literature curation
Measurement: association by literature curation

Genes (28):
PKM HK3 NME5 PFKL ENTPD8 PKLR HK2 GCK ENTPD3 SUCLG2 NME1 PFKM NME2 UCK1 PFKP NME7 SUCLG1 NME4 NME6 PCK2 UCK2 NME3 ITPA UCKL1 SUCLA2
ENTPD1 PCK1 CANT1
